Organism: Homo sapiens
Source: Enrichr library Rummagene signatures
Set type: gene sets mined from supplementary tables of open-access papers
Resource: https://rummagene.com/

Labelled up (135):
TBC1D1 APBB2 BORCS6 GTF2F1 RBMX TNRC18 ANLN NDRG1 PPHLN1 LDHB RFFL PTK2 EHBP1L1 ARFGAP1 LARP1 CAD FAM53B ZMYM3 ACIN1 NR4A2 GRB7 PTPN12 ARHGEF11 RBM25 SEMA4B
DENND5B ARHGEF17 NUP210 SPRED2 STMN1 ADAM9 ELK1 YWHAQ EMD PARD3 APC SMG9 CAMSAP1 PCYT1B NFATC1 NOTCH2 TMPO THOC2 GAL MICALL1 BET1 CDK18 MAP7 RNF20 PSIP1
PCYT1A CARMIL1 PKM TPI1 TAOK1 DSP BRD4 CHAF1A ZDHHC8 AHNAK RBBP6 SPATS2L SPIRE1 SHB ARHGAP29 ELF4 EEF2K PPIA ARNT SRRM1 MAP4K4 IGF2R PPFIA3 EIF4B PAK1
TRAFD1 CEP170 OSTF1 MYO18A TBC1D4 RPL13 KLHDC4 COL19A1 SYNJ1 OSBPL11 SMN2 ARHGEF2 BTF3 CLASP2 OGFR GPRC5A PPP4R3A STX12 SMN1 KSR1 ITGB4 BRI3BP BRWD1 CDK12 AAK1
SASH1 UCKL1 MAP1A LBR CHAMP1 CEP89 TEX2 CARMIL2 USF1 SOS1 IRF2BPL ARHGEF18 KIAA1671 EPS15L1 STRN4 LMNA ZNF318 TBC1D10B OXR1 MEPCE SMG1 TANC2 ARHGAP21 ARHGEF12 TBXA2R
DOT1L CTTNBP2NL EML3 PNISR TOE1 INPP5F GPRIN1 SPEN HMGB1 STK10

Set: PMC6065387-41598 2018 29837 MOESM4 ESM.xlsx-Class1 Sites Recovery Up-Gene Names
Study: PMC6065387
